Organism: Rattus norvegicus
Source: Rat Genome Database disease ontology annotations
Evidence codes: ISO sequence orthology

Genes annotated directly (1):
- Tbx4 (T-box transcription factor 4): ISO from OMIM; ISO from ClinVar PMID:25741868

Disease: Amelia, Autosomal Recessive
Identifier: DOID:9005155
Synonyms: PAPPAS; posterior amelia with pelvic and pulmonary hypoplasia syndrome
Parent terms: is a Ectromelia
